# Pax5 (paired box 5) (part 3 of 6)

Organism: Mus musculus
Source: UniBind robust binding sites
Method: ChIP-seq peaks with a well-placed motif match, within 1000 bases of a transcription start site; from most of the collection's experiments

Genes with a site, most supported first, continued:
Gm49041, Agk, Dennd11, Zyx, Gm44284, Cul1, ENSMUSG00000052241, Zfp956, Zfp777, ENSMUSG00000092928, Npy, Spmip4, Skap2, Gm44077, Znrf2, Gars1, Avl9, Pyurf, Herc3, Gadd45a, E230016M11Rik, Il12rb2, Tacstd2, Igkv9-129, Igkv15-103,
Igkv4-51, Gm43586, Rnf103, Reep1, Immt, Gm44771, Vamp5, Mat2a, Particl, Retsat, Elmod3, Kcmf1, Tmsb10, Suclg1, Mogs, Dctn1, Bola3, Zfp638, Exoc6b, Tia1, Pcbp1, 1600020E01Rik, Gmcl1, Gm44036, Gm44417,
Aplf, E230015B07Rik, Rab43, Plxna1, Chchd6, Slc41a3, Nup210, Nr2c2, Rbsn, ENSMUSG00000045095, Arl6ip5, Gm20705, Shq1, Il5ra, Crbn, Rad18, Setd5, Gt(ROSA)26Sor, Mtmr14, Vhl, Tamm41, Tsen2, Plxnd1, Tmcc1, Zfp422,
Rassf4, Zfp637, ENSMUSG00000042087, Zfp248, Cecr2, Bcl2l13, Gm44148, Phb2, Emg1, Spsb2, P3h3, Rhno1, Foxm1, Fkbp4, Gm10069, ENSMUSG00000037827, Gm44000, Clec2m, Tmem52b, Smim10l1, Cdkn1b, Ddx47, Dera, Cmas, Etfrf1,
Dnai7, Kras, Gm15706, Itpr2, Tm7sf3, Med21, Stk38l, Klhl42, Ergic2, 4732416N19Rik, Dennd5b, Resf1, Rdh13, Ppp1r12c, Ppp6r1, Gm44878, Tmem238, Zfp667, Clcn4, Mir5620, Zscan22, Rps5, 1810019N24Rik, Trim28, Mzf1,
Lig1, Zswim9, Inafm1, Arhgap35, Ap2s1, Sympk, Foxa3, Fbxo46, Ercc1, Gm45167, Tomm40, Lncob1, Nectin2, Zfp428, Irgq, Ethe1, Zfp575, Zfp574, Dedd2, ENSMUSG00000108523, Bckdha, Exosc5, Coq8b, ENSMUSG00000087371, Akt2,
Map3k10, Dyrk1b, Plekhg2, Gm44710, Gmfg, Actn4, Fam98c, ENSMUSG00000099098, Zfp82, Zfp382, Zfp146, Gm5113, Psenen, U2af1l4, Gm49396, Kmt2b, Mir3569, Cox6b1, Rbm42, Haus5, Gm21982, Gapdhs, Gpi1, Garre1, ENSMUSG00000086184,
ENSMUSG00000097509, Uri1, 1600014C10Rik, Zfp939, ENSMUSG00000046372, Zfp619, 2610021A01Rik, Zfp715, Ctu1, ENSMUSG00000108783, 1700028J19Rik, 2410002F23Rik, Gm28496, ENSMUSG00000074141, Ptov1, Gm15545, Prmt1, Irf3, Bcl2l12, Gm45713, Flt3l, Pih1d1, Aldh16a1, Kash5, Gys1,
Ruvbl2, Grwd1, ENSMUSG00000110020, Gm45442, ENSMUSG00000094229, Sergef, Saal1, Tsg101, E2f8, Prmt3, Fancf, Nipa2, ENSMUSG00000087178, Atp10a, Fan1, Nsmce3, Tars3, Snrpa1, Selenos, Gm45081, Lrrk1, Aldh1a3, Asb7, Lins1, Mef2a,
Mctp2, Chaserr, Slco3a1, Mrps11, Mrpl46, Abhd2, ENSMUSG00000108387, Fanci, Pex11a, Wdr93, Ap3s2, ENSMUSG00000097699, Rccd1, Unc45a, Man2a2, Blm, Wdr73, Zfp592, Ndufs6b, Gm37829, Btbd1, Bnc1, ENSMUSG00000052779, ENSMUSG00000109383, Abhd17c,
ENSMUSG00000097016, Fzd4, Eed, E230029C05Rik, Tmem126a, Gm44907, Rab30, ENSMUSG00000074024, Kctd14, Uvrag, Gm45185, ENSMUSG00000097974, Ppme1, C2cd3, ENSMUSG00000082210, ENSMUSG00000108866, Relt, Arap1, ENSMUSG00000073985, Xntrpc, Rnf121, Xndc1, Rrm1, Trim68, Smpd1,
Arfip2, ENSMUSG00000089847, Gm45799, Mrpl17, Akip1, Tmem41b, Ipo7, Mical2, Copb1, Pde3b, 4933406I18Rik, Plekha7, Rps13, Gm44777, Syt17, Knop1, Iqck, Rexo5, Eri2, Polr3e, ENSMUSG00000053081, Usp31, Scnn1g, Ubfd1, Ears2,
Dctn5, Palb2, Gm44663, Xpo6, Sbk1, Spns1, Cd19, Atxn2l, Ppp4c, Tmem219, Cd2bp2, Zfp553, Srcap, Setd1a, Bckdk, Prss36, Sec23ip, Gm44672, Tacc2, 2310057M21Rik, Bub3, Zranb1, 9430038I01Rik, Bnip3, Lrrc27,
Gm45328, Pwwp2b, Zfp511, Tubgcp2, Sprn, Sirt3, Psmd13, Slc25a22, Pnpla2, Gm10575, Chid1, Brsk2, Mrpl23, Tspan32, Cd81, R74862, Cars1, ENSMUSG00000086828, Tnfrsf23, Xab2, Pet100, ENSMUSG00000074482, Evi5l, Ccl25, Elavl1,
Efnb2, Arglu1, Mir7654, Gm45592, Proz, Slc9d1, Coprs, Defb34, Vdac3, Ikbkb, Kat6a, Gins4, Plekha2, ENSMUSG00000110148, Letm2, ENSMUSG00000043794, Plpp5, Pomk, Erlin2, Rab11fip1, Eif4ebp1, Wrn, Tnks, ENSMUSG00000054247, Eri1,
Asah1, Snx25, Gm15634, Cenpu, Casp3, Primpol, Irf2, Gm16675, Dctd, Spcs3, Sap30, Mfap3l, ENSMUSG00000109930, Msmo1, Klhl2, Tmem192, Gm45242, Gm45445, Gm25275, Csgalnact1, Atp6v1b2, Slc18a1, Zfp869, Zfp963, Homer3,
ENSMUSG00000087408, Crtc1, ENSMUSG00000110052, Fkbp8, Pgpep1, Lsm4, ENSMUSG00000080058, Pik3r2, ENSMUSG00000100691, Ccdc124, Rpl18a, Map1s, Dda1, Gtpbp3, Tmem221, Unc13a, Zfp882, Fam32a, Slc35e1, ENSMUSG00000097000, Large1, Hmgxb4, Prmt9, Mmaa, ENSMUSG00000097174,
Gm8077, Adgrl1, ENSMUSG00000105569, ENSMUSG00000105878, Prkaca, Mir27a, Mir24-2, Mir23a, Gm26532, Mir3074-2, Zswim4, Yju2b, Nacc1, Gadd45gip1, Rad23a, Calr, Syce2, ENSMUSG00000003812, Dhps, 4921524J17Rik, 1700051O22Rik, Dnaja2, Neto2, Mir8109, Itfg1,
Phkb, Siah1a, ENSMUSG00000074178, N4bp1, ENSMUSG00000098434, Tent4b, Gm6658, Rbl2, Crnde, Amfr, Nudt21, Ogfod1, Herpud1, Gm15890, Pllp, Ciapin1, Coq9, Dok4, Setd6, Nae1, Ca7, Pdp2, Rrad, Cbfb, Hsd11b2,
Ctcf, Tsnaxip1, Ranbp10, Nfatc3, Cog8, Nip7, Terf2, Mir7075, Psmd7, Zfp821, Cmtr2, Cog4, Aars1, Exosc6, Kars1, Terf2ip, Nudt7, Vat1l, Wwox, Dynlrb2, Cdyl2, 1700030J22Rik, Gcsh, Mphosph6, ENSMUSG00000074065,
Dnaaf1, Hsdl1, Cox4i1, Emc8, Gm27021, ENSMUSG00000088416, Irf8, Mthfsd, Map1lc3b, Zc3h18, Gm45894, ENSMUSG00000065915, Chmp1a, Spata33, Cdk10, Vps9d1, Zfp276, Tubb3, Afg3l1, Ccsap, Pgbd5, Cog2, Arv1, Ttc13, Exoc8,
Tomm20, Dcun1d5, Cwc15, Kdm4d, Mre11a, Ankrd49, Cep295, Chordc1, Zfp317, Zfp560, ENSMUSG00000110910, Fbxl12os, Gm48069, Shfl, Dnmt1, Icam4, Tyk2, Pde4a, Cdkn2d, Gm39302, Ccdc159, Tmem205, Zfp653, Gm16845, Gm49318,
Ecsit, ENSMUSG00000111856, Bbs9, Dpy19l1, Gm47772, Septin7, Eepd1, Snx19, ENSMUSG00000111109, Aplp2, Prdm10, Nfrkb, Dcps, Slc37a2, Gm48081, Ccdc15, Gm16096, Hspa8, Sorl1, Sc5d, Usp2, C2cd2l, Ddx6, Arcn1, Tmem25,
Gm48702, Mpzl2, Mpzl3, Gm48840, Pcsk7, Rnf214, Pafah1b2, Sik3, Bud13, Usp28, Dixdc1, Ppp2r1b, Arhgap20, Rdx, Zc3h12c, Cul5, Gm16124, Rab39a, Psma4, AY074887, Nrg4, Tmem266, Ptpn9, Rpp25, Ulk3,
Nptn, Hexa, Celf6, Myo9a, Senp8, Rplp1, Pias1, Map2k5, ENSMUSG00000095738, Ciao2a, Usp3, Rora, Gtf2a2, Nedd4, Prtg, Gnb5, ENSMUSG00000111348, Mapk6, 4933433G15Rik, Lysmd2, Elovl5, Cgas, Myo6, Irak1bp1, Ube3d,
Dop1a, Rwdd2a, Pgm3, Cep162, Syncrip, Plscr1, Dipk2a, Atr, 1700065D16Rik, Tfdp2, Atp1b3, Rnf7, Pxylp1, Copb2, ENSMUSG00000051074, Faim, Mras, Ppp2r3a, ENSMUSG00000084539, Dusp7, Rpl29, Tex264, Rbm15b, Tusc2, Sema3f,
Mon1a, Inka1, Gmppb, Rnf123, Bsn, Gm37247, Dag1, Usp4, Impdh2, Ndufaf3, ENSMUSG00000103103, Mir191, Cdc25a, Dhx30, Ptpn23, Lrrfip2, Arpp21, Clasp2, Crtap, Dync1li1, Cmtm8, Tgfbr2, Dlec1, Myd88, Acvr2b,
Wdr48, Gm2449, Gorasp1, Ttc21a, Rpl14, Sec22c, Ss18l2, Tcaim, Lars2, Sacm1l, Lztfl1, 2010315B03Rik, Ppp2r3d, Mid1ip1, Med14, Gm14634, Wdr44, Dock11, Lamp2, C1galt1c1, Utp14a, Elf4, Zfp280c, Rbmx2, Stk26,
Mmgt1, Atp11c, Fmr1, ENSMUSG00000098736, Idh3g, Ssr4, G6pdx, Dkc1, Prkx, Pola1, Eif2s3x, Amer1, Msn, Yipf6, Zmym3, Jpx, ENSMUSG00000099189, Pbdc1, Magt1, Morf4l2, Prps1, Tsc22d3, Rragb, Zrsr2, Siah1b,
Gpm6b, Rb1cc1, ENSMUSG00000090031, Vcpip1, Gm39590, Tcf24, ENSMUSG00000104025, Arfgef1, Eya1, Trpa1, Terf1, Gm28095, Mcm3, Gm28287, Sdhaf4, ENSMUSG00000102495, Rab23, Bag2, Zfp451, Amer3, ENSMUSG00000045815, Fam168b, Uggt1, Cnnm4, ENSMUSG00000103159,
Inpp4a, ENSMUSG00000102231, Cracdl, Lipt1, Aff3, Lonrf2, Rpl31, Il1r1, ENSMUSG00000041878, AI597479, Tpp2, Slc39a10, Myo1b, Nab1, Pgap1, Coq10b, ENSMUSG00000103030, Satb2, 1700066M21Rik, 4930558J18Rik, Maip1, Tyw5, Clk1, Flacc1, Gm37760,
Creb1, Mettl21a, Gm28982, Fzd5, Map2, Rpe, Mreg, ENSMUSG00000094050, Tmem169, Pecr, Xrcc5, ENSMUSG00000093155, Rnf25, Stk36, Cryba2, Zfand2b, Abcb6, Stk11ip, Farsb, Serpine2, Cul3, Mff, ENSMUSG00000097564, Agfg1, ENSMUSG00000093782,
Cab39, Psmd1, Nmur1, Efhd1os, Gigyf2, Sh3bp4, Rab17, Ift54, Otos, Dusp28, Sned1, Mterf4, Gm28535, Gm18801, Kdsr, Vps4b, Tsn, Nifk, Tmem177, Tmem37, Ddx18, Mgat5, Tmem163, Ccnt2, 2900009J06Rik,
Zranb3, R3hdm1, Cd55, ENSMUSG00000085526, Dyrk3, Srgap2, Slc60a1, Nuak2, Ppp1r15b, Gm26616, Zbed6, Zc3h11a, Lax1, Gm38140, Klhl12, Gm37935, Timm17a, Ipo9, Phlda3, Tmem9, Kif21b, Gm15850, Inava, Ddx59, 9230116N13Rik,
Zfp281, Platr23, Ptgs2, Ptgs2os, Rnf2, Edem3, Arpc5, Lamc2, Lamc1, Rnasel, Teddm2, Mir8114, Ier5, Stx6, BC034090, Xpr1, Soat1, Abl2, Tor3a, Cryzl2, 4930523C07Rik, ENSMUSG00000104111, Rabgap1l, Pigc, Gm38304,
Vamp4, Mettl18, Firrm, Nme7, Blzf1, Rcsd1, ENSMUSG00000102363, Gm37856, Pogk, Fam78b, Gm16701, Tmco1, Mgst3, Uap1, Gm37748, Uhmk1, 4930500M09Rik, Olfml2b, Atf6, ENSMUSG00000053925, Gm10522, ENSMUSG00000099119, B4galt3, Usp21, Gm9765,
Gm37065, Vangl2, Gm37756, Igsf9, Gm7871, Rgs7, Gm38293, Pycr2, Nvl, Cnih4, Capn2, Disp1, Gm38358, Rab3gap2, Spata17, Gpatch2, Kctd3, Nenf, Slc30a1, Mir3473c, Traf5, Gm26879, Rcor3, Kcnh1, ENSMUSG00000100872,
Syt14, A130010J15Rik, Gm37027, Cr1l, ENSMUSG00000099208, Syne1, B430219N15Rik, Ppil4, Rab32, Shprh, Aig1, Hivep2, Ccdc28a, ENSMUSG00000096977, Perp, Gm48483, Pex7, Map7, Hbs1l, ENSMUSG00000097352, L3mbtl3, Echdc1, ENSMUSG00000110830, Ncoa7, Gm48045,
Tube1, Fam229b, Mfsd4b3-ps, Slc60a2a, Fig4, Armc2, 1700016J18Rik, Scml4, ENSMUSG00000111293, Pdss2, Mtres1, Atg5, Prdm1, Prep, Dcbld1, Gopc, Gm47580, Cep85l, Gm47641, Man1a, Gm16998, Msl3l2, Hsf2, 4930467K11Rik, Ranbp2,
Ccdc138, Dnajb12, Ddit4, Chst3, Sgpl1, Stox1, Slc25a16, Dna2, Pbld2, Ctnna3, Egr2, Rtkn2, Cabcoco1, Ube2d1, Cisd1, Bcr, Adora2a, Ggt1, Gstt4, Gstt2, Smarcb1, Zfp280b, Pcbp3, ENSMUSG00000055704, Mier2,
Palm, Kiss1r, R3hdm4, Sbno2, Cbarp, Fam174c, Gamt, Adamtsl5, Mex3d, Atp8b3, Mknk2, Creb3l3, Eef2, Dapk3, ENSMUSG00000053603, Tbxa2r, Celf5, Tle2, Gm15917, AU041133, 1500009L16Rik, Ric8b, Ascl1, Tmpo, Nedd1,
Hal, Usp44, Cep83, Cep83os, Atp2b1, Gm34921, ENSMUSG00000112082, Gm34983, Cep290, Tmtc3, Zdhhc17, Bbs10, Phlda1, Gm20758, Rab21, ENSMUSG00000112301, Lgr5, Rab3ip, ENSMUSG00000112627, Frs2, Nup107, Rap1b, Gm4065, ENSMUSG00000112402, Wif1,
Gm48435, Tbk1, Kics2, Ppm1h, Mir8104, Mon2, Avil, Mettl1, Eef1akmt3, Ddit3, ENSMUSG00000092384, LOC139637967, Zbtb39, Ptges3, Gls2, Gm52965, Cs, Rnf41, Erbb3, Or6c75, Tespa1, Limk2, Rnf185, 8430429K09Rik, Mtfp1,
Sf3a1, Ccdc157, Castor1, Osm, Lif, Nf2, Nipsnap1, Kremen1, Xbp1, Ccdc117, Dbnl, Aebp1, Ykt6, Ddx56, Zmiz2, ENSMUSG00000086839, Purb, Gm24000, ENSMUSG00000073145, Sec61g, Ppp3r1, C1d, Spred2, Rab1a, Peli1,
ENSMUSG00000085665, Sanbr, Pnpt1, Cfap36, Prorsd1, ENSMUSG00000085165, Mtif2, Rtn4, Nprl3, Efcab9, Lcp2, Spdl1, Nudcd2, Hmmr, Pwwp2a, Rnf145, Rack1, Gm25296, Trim41, Ifi47, Rasgef1c, Mir6919, Gm26542, Gm12200, Phykpl,
Rmnd5b, N4bp3, D930048N14Rik, Sar1b, Tcf7, Rad50, Carinh, Mfap3, Fam114a2, Sap30l, 2010001A14Rik, Larp1, Gemin5, ENSMUSG00000087347, Zfp39, ENSMUSG00000086063, Rnf187, Guk1, 2310033P09Rik, ENSMUSG00000072898, Arf1, Zfp867, ENSMUSG00000084145, Pld6, Cops3,
Nt5m, Rasd1, ENSMUSG00000098502, Aldh3a2, Grap, Hs3st3b1, Elac2, Zkscan6, Tmem220, Usp43, ENSMUSG00000055134, Pik3r6, Myh10, Vamp2, Kdm6bos, Sox15, Plscr3, Ybx2, Slc2a4, Phf23, Dlg4, Gltpd2, Slc25a11, Rnf167, Pfn1,
Spag7, Kif1c, Inca1, Zfp3, Gm22927, Txndc17, 4933427D14Rik, Gm57849, Smtnl2, Mybbp1a, Zzef1, Cyb5d2, Camkk1, 4732414G09Rik, Ncbp3, Tax1bp3, Emc6, Inpp5k, Myo1c, Liat1, Rflnb, Glod4, Mrm3, Abr, Bhlha9,
Cpd, Blmh, Myo18a, Bltp2, Unc119, Slc46a1, Ccnq, Lyrm9, Rab11fip4os2, Zfp207, C030013C21Rik, Myo1d, Lig3, Gm11423, Rffl, ENSMUSG00000083161, Slfnlnc, Synrg, Tada2a, Cltc, Gdpd1, Gm11479, Ska2, Prr11, Rad51c,
Tex14, ENSMUSG00000098943, ENSMUSG00000105025, ENSMUSG00000099291, ENSMUSG00000104856, ENSMUSG00000098641, ENSMUSG00000104896, ENSMUSG00000098925, ENSMUSG00000105115, Mks1, Mrps23, Dgke, Nme1, Nme1-nme2, Spag9, Lrrc59, Mrpl27, Eme1, Pdk2, Dlx4os, Fam117a, Gm11521, Slc35b1, Gm29477, Phb1,
Hoxb7, Nfe2l1, Arhgap23, Srcin1, Epop, ENSMUSG00000085586, ENSMUSG00000093004, Snora21, Rpl23, Erbb2, Zpbp2, Ormdl3, ENSMUSG00000085955, Rapgefl1, Top2a, Hap1, ENSMUSG00000091478, Jup, Nt5c3b, Klhl11, Ghdc, Coasy, Psmc3ip, Plekhh3, Vps25,
Aarsd1, G6pc3, Gm11627, Kif18b, Fmnl1, Gosr2, C130046K22Rik, Dcaf7, Ftsj3, Psmc5, Smarcd2, Tcam1, Mir7223, Gm11656, Sstr2, Cdc42ep4, Kif19a, Gprc5c, Nat9, Slc38a12, Grin2c, Nt5c, H3f3b, Rhbdf2, Tnrc6c,
Tmc8, Socs3, Pgs1, Cant1, Cbx8, Cbx4, ENSMUSG00000086306, Ccdc40, Tbc1d16, Eif4a3, Chmp6, Gm11766, Gm11770, ENSMUSG00000043993, Bahcc1, Gcgr, ENSMUSG00000084983, Alyref, Anapc11, Pcyt2, Sirt7, Mir6936, Dcxr, Gps1, Rfng,
Ccdc57, Cybc1, Foxk2, Efr3b, Cenpo, Ptrhd1, Nbas, Trib2, ENSMUSG00000097580, Lpin1, E2f6, Asap2, Rrm2, Id2, ENSMUSG00000113669, Rnf144a, Mir6538, Rps7, Prkar2b, ENSMUSG00000092931, F730043M19Rik, Ankmy2, Etv1, Dock4, Immp2l,
Lrrn3, G2e3, Dtd2, Egln3, Cfl2, ENSMUSG00000113209, Mettl28, Srp54a, Mbip, ENSMUSG00000112487, Trappc6b, Fancm, Rps29, ENSMUSG00000099021, ENSMUSG00000105788, ENSMUSG00000106279, Klhdc2, Vcpkmt, Sav1, Actr10, Gpr135, Ppm1a, Mnat1, Hif1a, Ppp2r5e,
Sgpp1, Hspa2, 4930426I24Rik, Max, Tmem229b, Arg2, Zfp36l1, ENSMUSG00000097729, Dcaf5, S2bpcox16, Synj2bp, Gm17191, ENSMUSG00000091947, Acot4, ENSMUSG00000113475, Acot3, Gm40474, Acot6, Rnf113a2, Nek9, ENSMUSG00000113940, Fos, Jdp2, Gm47863, Gpatch2l,
Cipc, Ahsa1, Vipas39, ENSMUSG00000106561, Sptlc2, Adck1, Gm5655, Gtf2a1, Galc, Gm47439, Ttc8, Nrde2, Calm1, Ppp4r3a, D130020L05Rik, Tc2n, Atxn3, Rin3, Itpk1, Gm20604, Otub2, Ppp4r4, Atg2b, Gskip, Vrk1,
Degs2, ENSMUSG00000113361, Wdr20, Ankrd9, Exoc3l4, Coa8, Bag5, Klc1, Zfyve21, Xrcc3, Mir203, Adss1, Akt1, Cep170b, Clba1, Ighv9-2, Ighv9-3, ENSMUSG00000102301, Ighv10-1, Ighv8-6, Gm37511, Sp8, Gdi2, Idi1, Gm48574,
Gm8784, Dip2c, Ryr2, Actn2, Gm30239, Lyst, Yae1d1, Gm48778, ENSMUSG00000113496, Vps41, Stard3nl, Gm42683, Elmo1, Zkscan3, Zkscan4, ENSMUSG00000082396, Pom121l2, Gm11292, ENSMUSG00000113440, Hfe, H2bc3, H2ac5-ps, ENSMUSG00000106595, Cmah, ENSMUSG00000084788,
Gm22013, ENSMUSG00000085603, Gmnn, Mrs2, Dcdc2a, Irf4, Serpinb9, 1110046J04Rik, Bphl, Tubb2a, Gm47076, Rpp40, Gm48746, Nrn1, Gm47730, Ssr1, Gm47978, Txndc5, Bloc1s5, Gm47400, Eef1e1, Gm47061, Elovl2, Smim13, ENSMUSG00000114585,
Hivep1, Sirt5, Cd83, Gm27007, Dtnbp1, Nup153, Wnk2, Susd3, Fgd3, Iars1, Auh, Nfil3, Sfxn1, Hrh2, Simc1, 4833439L19Rik, Arl10, Sncb, Zfp346, Pdlim7, B4galt7, Txndc15, Fbxl21, Qng1, ENSMUSG00000021557,
ENSMUSG00000114526, Tut7, ENSMUSG00000114354, ENSMUSG00000113473, Gm5141, Mir27b, Mir23b, Mir3074-1, Mir24-1, ENSMUSG00000102282, Ercc6l2, Gm47513, Zfp759, Zfp729a, ENSMUSG00000114923, 1700100L14Rik, Zfp72, ENSMUSG00000112964, Arb2a, Lysmd3, ENSMUSG00000114372, Tmem161b, A230107N01Rik, Ccnh, Tmem167,
Xrcc4, Serinc5, A630019I02Rik, Homer1, Lhfpl2, Ap3b1, Gm9776, Tbca, Pde8b, Polk, Cert1, Arhgef28, Btf3, Gm9828, Tnpo1, Ptcd2, Mrps27, Cenph, Slc30a5, ENSMUSG00000064455, Gm16416, Nln, Sgtb, Cwc27, Srek1ip1,
Lrrc70, ENSMUSG00000042590, Kif2a, Mir1904, Plk2, Setd9-ps, Map3k1, Plpp1, Pelo, Gm10734, 4833420G17Rik, Nim1k, ENSMUSG00000114369, Gm20769, Flnb, Kctd6, Thoc7, Gm48321, Kcnk5, Nudt13, Anxa7, Samd8, Zcchc24, Arhgef3, Gm48003,
Tkt, Sfmbt1, Stimate, Nek4, Nt5dc2, Nisch, ENSMUSG00000089241, Timm23, Parg, Ercc6, Gm49032, ENSMUSG00000089901, Ero1a, Gm15221, Cnih1, Gm48933, Gmfb, Cgrrf1, ENSMUSG00000061510, Mapk1ip1l, ENSMUSG00000114977, Lgals3, Dlgap5, Atg14, Ap5m1,
Exoc5, Gm48940, Ttc5, Gm43766, Tox4, Rab2b, Ajuba, Psmb5, Mir686, Acin1, 1700123O20Rik, Ngdn, Gm23596, Irf9, Tinf2, Gm49067, Pspc1, Zdhhc20, ENSMUSG00000114720, Cdadc1, Amer2, Mipep, Mipepos, Spryd7, Trim13,
Ints6, Xkr6, ENSMUSG00000087652, Kif13b, Extl3, Zfp395, Gm48449, Elp3, Pbk, Esco2, Trim35, 1700001G11Rik, Ppp2r2a, Dock5, R3hcc1, Pdlim2, Reep4, Fhip2b, Dmtn, Xpo7, Rcbtb2, Rb1, Sucla2, Gm49200, Tsc22d1,
Serp2, Gm30246, Ccdc122, Lacc1, Tnfsf11, Vwa8, Naa16, Diaph3, Pcdh9, Klf5, Gm34589, ENSMUSG00000114980, Mycbp2, Gpr180, Mir6391, Abcc4, ENSMUSG00000097903, Rap2a, Gm49236, Lifr, Cplane1, Ank, Marchf6, Cct5, Atpsckmt,
Rpl30, ENSMUSG00000115685, Kcns2, Gm41300, ENSMUSG00000115249, Oxr1, ENSMUSG00000097232, Rspo2, Trps1, Mir1907, Eif3h, Sntb1, Fam91a1, Ndufb9, Tatdn1, Mtss1, Gm19510, Arc, Ly6e, Ly6a, Ly6c1, Gm5960, ENSMUSG00000099034, Zc3h3, Eef1d,
Tigd5, Zfp623, Zfp707, Smpd5, Exosc4, Mroh1, Scrt1, Adck5, Cpsf1, Slc33a2, Arhgap39, Rpl8, Myh9, Foxred2, Tst, Mpst, Cyth4, Mfng, ENSMUSG00000084864, Triobp, Polr2f, 1700088E04Rik, Csnk1e, Apobec3, Cbx7,
Slc25a17, Ep300, ENSMUSG00000080527, Tob2, Aco2, Phf5a, Gm49503, Cenpm, Smim45, Cyp2d22, Serhl, Rrp7a, Cyb5r3, Gm49463, Arfgap3, Rtl6, Atxn10, Lncppara, Trmu, Gm49548, Gramd4, Plxnb2, Sbf1, Ncaph2, Lmf2,
C230037L18Rik, Zcrb1, Pphln1, Prickle1, Twf1, Slc38a2, Hdac7, Gm49437, ENSMUSG00000116506, Rhebl1, Tuba1c, Mcrs1, 1700120C14Rik, Nckap5l, Lima1, Gm49494, Tmt1a, Letmd1, ENSMUSG00000097827, Acvr1b, Map3k12, Tarbp2, Zfp597, Nlrc3, Glis2,
Glyr1, Ubn1, Alg1, Mettl22, Ciita, Snn, Prkdc, Mcm4, Mzt2, Snap29, Pi4ka, Ccdc74a, Klhl22, Dgcr6, Tango2, Arvcf, B3gnt5, Ece2, Psmd2, Magef1, Vps8, Map3k13, 1300002E11Rik, Tmem41a, BC106179,
Rtp4, Bcl6, Gm37419, Ppp1r2, Wdr53, Fbxo45, ENSMUSG00000083903, Tfrc, Snx4, Muc13, Ccdc14, Hacd2, ENSMUSG00000116840, Wdr5b, Iqcb1, Hcls1, Gsk3b, Tmem39a, Igsf11, Gramd1c, Sidt1, Cd200r1, Nfkbiz, Nit2, ENSMUSG00000097876,
Filip1l, 1700022E09Rik, Cggbp1, Gbe1, Gm49678, Rbm11, Hspa13, Cxadr, Btg3, D16Ertd472e, App, Ltn1, Urb1, Ifngr2, Mrps6, Slc5a3, Gm49711, Clic6, Cbr3, Morc3, Ets2, Tfb1m, 1700102H20Rik, Tmem242, Zdhhc14,
Tulp4, Tmem181a, Dynlt1c, Dynlt1f, Tagap1, Gm49632, Cep43, Mpc1, Prkn, Pacrg, Igf2r, ENSMUSG00000089525, Sod2, ENSMUSG00000085705, Pdcd2, Zfp53, Zfp52, Zfp947, Zfp946, Zfp213, Gm53023, ENSMUSG00000117488, Sbpl, Eci1, Tsc2,
Nthl1, Zfp598, Noxo1, Gfer, Mapk8ip3, Unkl, Sox8, Cerox1, Mslnl, Ciao3, Rhot2, Pigq, Rab11fip3, Nme4, Gm8225, Ergic1, Ggnbp1, Uqcc2, Tcp11, Gm50238, Gm49874, Fance, ENSMUSG00000066170, ENSMUSG00000097714, Srpk1,
Mapk14, Brpf3, Gm49864, Kctd20, ENSMUSG00000117080, Srsf3, Gm16196, ENSMUSG00000117575, Tbc1d22b, Tmem217, Tmem217b, Gm28052, Rnf8, ENSMUSG00000098374, ENSMUSG00000117376, Ccdc167, ENSMUSG00000117434, Btbd9, Gm50240, Tmprss3, Slc37a1, ENSMUSG00000118295, Pde9a, Gm38099, Hsf2bp,
Rrp1b, Pdxk-ps, Rasal3, Zfp871, ENSMUSG00000091968, Zfp799, Cyp4f41-ps, Zfp472, Daxx, BC051226, Pfdn6, Wdr46, B3galt4, H2-K2, Brd2, Tap1, Psmb9, Rnf5, Ppt2, Gm20460, Prrt1, Dxo, Whr1, C2, Vwa7,
Ddah2, Csnk2b, Gpank1, Ddr1, ENSMUSG00000093921, ENSMUSG00000086867, 2310061I04Rik, Gm16279, ENSMUSG00000092368, H2-M3, Rcan2, Aars2, 1600014C23Rik, F630040K05Rik, Vegfa, Mrps18a, Polr1c, Yipf3, Tjap1, Ttbk1, Ppp2r5d, Tbcc, Mrps10, Taf8, Usp49,
Tomm6, Tomm6os, Frs3, Gm21981, Foxp4, Treml2, Mocs1, Gm20540, Yju2, Gm16712, Chaf1a, Ticam1, Kdm4b, Ranbp3, Fut4-ps1, Rfx2, Cd70, Fbxl17, Fer, A930002H24Rik, Pja2, Rab31, Ppp4r1, Gm4705, ENSMUSG00000117069,
4930471L23Rik, Spdyaos, Wdr43, ENSMUSG00000117637, Lclat1, E330032C10Rik, Memo1, Cebpz, Ndufaf7, Prkd3, Rmdn2, Gm37555, Gm49985, Atl2, Arhgef33, Gm10190, Sos1, ENSMUSG00000117375, Map4k3, ENSMUSG00000054957, Thada, Prepl, Camkmt, Srbd1, Gm18832,
Epas1, ENSMUSG00000117361, ENSMUSG00000117398, Gm6225, Map3k8, 4833419F23Rik, Gm50096, Svil, Gm50065, Mpp7, Snrpd1, Cabyr, Zfp521, Gm50035, E430002N23Rik, B4galt6, ENSMUSG00000086287, Slc25a46, ENSMUSG00000092124, Ammecr1l, Epb41l4aos, Gm23639, Srp19, Fam13b, Ctnna1,
Dnajc18, ENSMUSG00000100320, Nrg2, Sra1, Tmco6, Zmat2, Taf7, Hdac3, Rell2, Fchsd1, Dele1, 1700086O06Rik, Rnf14, Gm4949, Arhgap26, Fem1c, Ticam2, Ap3s1, Atg12, Commd10, ENSMUSG00000117588, Dmxl1, ENSMUSG00000096863, Srfbp1, Csnk1g3,
C330018D20Rik, Isoc1, Tcof1, Gm9949, Wdr7, ENSMUSG00000118101, Gm50228, Oacyl, Chmp1b, Gm50169, Psmg2, Cep76, Seh1l, Gm26910, Rab27b, Ska1, Acaa2, ENSMUSG00000088689, Gm23119, Lipg, Smad7, Gm20544, Zbtb7c, Haus1, Atp5f1a,
Pstpip2, 4931439C15Rik, Rbfa, Gm10524, Tshz1, Zfp407, Socs6, Rttn, Mir6359, Tesmin, Kmt5b, Chka, ENSMUSG00000082848, Gm16312, Aip, Pold4, Ssh3, Brms1, Cd248, Pacs1, Sf3b2, Gm50203, Sipa1, Map3k11, Pcnx3,
Scyl1, Malat1, ENSMUSG00000043488, Neat1, ENSMUSG00000098986, Slc25a45, Pola2, Capn1, Cdc42bpg, Slc22a12, Gpr137, Bad, Plcb3, Vegfb, Otub1, Rtn3, Tex54, Tmem223, Tmem179b, Taf6l, Gng3, Uqcc3, Eml3, Rom1, Eef1g,
Gm50321, Rab3il1, Sdhaf2, Cpsf7, Tmem216, Patl1, Or5b107, Gm50348, Gcnt1, Ostf1, D030056L22Rik, Anxa1, Apba1, Pabir1, Ranbp6, Sgms1os1, Mir1950, Hectd2, Ppp1r3c, Myof, Tctn3, Entpd1, Blnk, Slit1, Frat1,
Frat2, Marveld1, R3hcc1l, Nkx2-3, Erlin1, Scd1, Sec31b, Kazald1, Npm3, Gm15491, Ldb1, Pprc1, Borcs7, Ina, Pdcd11, Atp5mk, Stn1, Sfr1, Gsto1, ENSMUSG00000092966, Itprip, Dusp5, Gm50394, Smc3, Gm50402,
Shoc2, Bbip1, Tcf7l2, Casp7, Ccdc186, Fhip2a, B230217O12Rik, Prdx3, Grk5, Gm13181, Frmd4a, Camk1d, Gata3, Gm13256, ENSMUSG00000083900, Prkcq, Gm37520, Gm37851, Pfkfb3, Fbh1, Mindy3, Hacd1, Commd3, Bmi1, Zmynd19,
Ndor1, Tmem203, Tprn, Grin1, Uap1l1, Rabl6, Lcn5, Ubac1, Qsox2, Gpsm1, Snapc4, Gm13563, Agpat2, Dipk1b, Med22, Rpl7a, Gm23969, Fam163b, Brd3, Gtf3c5, Gfi1b, Odf2, Gle1, Dync2i2, Set,
Zer1, Tor1a, Gm13427, LOC139307843, Lamc3, Uck1, Sh2d3c, Ttc16, Ptrh1, Stxbp1, Pbx3, Gapvd1, Rabepk, Traf1, Ggta1, Ttll11, ENSMUSG00000085141, Or1n2, Pdcl, Rc3h2, Strbp, Dennd1a, Nek6, Zeb2, Acvr2a,
Orc4, Mbd5, Epc2, Kif5c, Mmadhc, Gm13483, Gm13499, Arl5a, A430018G15Rik, Rprm, Cytip, Pkp4, Marchf7, Ly75, Psmd14, Dpp4, Gm13565, Gca, Grb14, Cers6, Dhrs9, Fastkd1, Ppig, Ubr3, Tlk1,
Hat1, Metap1d, Map3k20, ENSMUSG00000084213, Scrn3, Cirsr, Gpr155, ENSMUSG00000087176, Mtx2, Ift70b, Rbm45, Prkra, Fkbp7, Zc3h15, Gm13684, Fam171b, Ptprj, Acp2, ENSMUSG00000086206, Arfgap2, Cstpp1, Lrp4, Ambra1, ENSMUSG00000085261, ENSMUSG00000086980,
Tspan18, Accs, Ttc17, 2810002D19Rik, Apip, Pdhx, Abtb2, Gm13878, Tcp11l1, Pax6, Kif18a, Lgr4, Katnbl1, Aqr, ENSMUSG00000099470, Thbs1, Gm13986, Srp14, Ivd, Ccdc32, Rad51, Rmdn3, Rhov, Vps18, Oip5os1,
Nusap1, Oip5, Ndufaf1, Tmem87a, Ganc, Haus2, Lrrc57, Cdan1, Tmem62, ENSMUSG00000105465, Ccndbp1, Trp53bp1, Ell3, Wdr76, Mfap1a, Golm2, Gm14019, Ctdspl2, Mageb3, Duoxa2, Duox2, ENSMUSG00000081219, Bloc1s6, Bloc1s6os, Myef2,
Dut, Eid1, Secisbp2l, Cops2, Gabpb1, ENSMUSG00000098024, Itpripl1, Mtln, Anapc1, Gm14011, Ttl, ENSMUSG00000087151, Snrpb, Snord110, Mavs, Pank2, Rnf24, Rassf2, Slc23a2, Gm14051, Gpcpd1, Insm1, Kiz, Nxt1, Zfp120,
Zfp1001, Entpd6, Gins1, Ninl, Scrt2, Rbck1, Tpx2, Dusp15, Pdrg1, Necab3, E2f1, Gm14216, Itch, Map1lc3a, Gm20637, Phf20, Rab5if, 5430405H02Rik, Mtcl2, Rbl1, Ctnnbl1, Zhx3, Ywhab, Ctsa, Neurl2,
Ddx27, Znfx1, Zfas1, Gm25878, ENSMUSG00000098430, Gm14321, Cass4, Bmp7, Vapb, Stx16, Npepl1, Atp5f1e, Zfp971, Cdh4, Taf4, 4921531C22Rik, Hrh3, Rps21, Mir3091, Ogfr, Zgpat, Arfrp1, Tpd52l2, Zc2hc1a, Pag1,
Fabp5, Impa1, Ca13, Ca2, Armc1, ENSMUSG00000082766, Tnfsf10, Prkci, Acad9, Gm17887, Ccna2, Bltp1, D3Ertd751e, Sclt1, Elf2, Naa15, Setd7, ENSMUSG00000104166, Foxo1, Exosc8, Alg5, Pfn2, Siah2, 4930593A02Rik, ENSMUSG00000102564,
Slc33a1, Rsrc1, Gfm1, Rarres1, Trim59, Arl14, Rapgef2, 6430573P05Rik, Ppid, Ctso, Map9, Sfrp2, Tmem131l, Lrba, Pear1, Mrpl24, Mef2d, Smg5, Ssr2, Fdps, ENSMUSG00000105204, Scamp3, Mtx1, Muc1, Dpm3,
Slc50a1, Efna4, ENSMUSG00000097004, Zbtb7b, Cks1b, Shc1, Pygo2, Adar, Atp8b2, Slc39a1, Tuft1, ENSMUSG00000085250, Pogz, Lysmd1, Scnm1, Sema6c, Cdc42se1, Mllt11, Arnt, Adamtsl4, Sf3b4, ENSMUSG00000097204, H2bc21, H2ac19, H3c15,
Gm20632, ENSMUSG00000106587, Polr3gl, Lix1l, Rbm8a, 6330549D23Rik, Ankrd35, Pde4dip, Sec22b, Gm15999, Notch2, Gdap2, Wdr3, Ttf2, Igsf3, Vangl1, ENSMUSG00000089916, Sike1, Bcas2, Gm15471, Ptpn22, Mov10, Rap1a, Dram2, Cept1,
Lamtor5, ENSMUSG00000105944, Gstm7, Gstm4, Amigo1, Cyb561d1, Sort1, Gm12523, Gm43099, Celsr2, ENSMUSG00000088185, Gm43435, Tmem167b, Stxbp3, Gm12535, Prmt6, ENSMUSG00000105509, Gm26358, Dbt, Slc35a3, Alg14, Cnn3, Abcd3, ENSMUSG00000057359, Mir760,
ENSMUSG00000105057, Gm43568, Usp53, Sec24d, Ap1ar, Gm43653, Gm35986, Gm43522, ENSMUSG00000105558, Gm42449, Hadh, Papss1, Aimp1, Tbck, Cenpe, Gm9408, Gm42822, Gm15460, Dapp1, Tspan5, Gbp3, Lmo4, Syde2, Ssx2ip, Gng5,
Gm10287, St6galnac5, 2210414B05Rik, Rps20, Gm24016, Sdcbp, Tox, Chd7, Ndufaf6, Ints8, Triqk, Otud6b, Pip4p2, Calb1, Ripk2, Parail, Ggh, Ndufaf4, Bach2, ENSMUSG00000081592, Ube2j1, Pm20d2, Rngtt, Rars2, Orc3,
Ndufb6, Ube2r2, Ubap1, Ccl27a, Dnajb5, Pigo, Arhgef39, Tln1, Creb3, Npr2, ENSMUSG00000092675, Fam221b, Tmem8b, Melk, 1700055D18Rik, Polr1e, Trmt10b, Shb, Aldh1b1, Ncbp1, Tstd2, ENSMUSG00000087383, Anp32b, Nans, Trim14,
Gm16731, Anks6, Tgfbr1, ENSMUSG00000098518, Slc44a1, Gm12470, Tmem38b, Ctnnal1, Tmem245, Epb41l4b, Pakap, Ugcg, Susd1, E130308A19Rik, Rgs3, Megf9, Ttc39b, Bnc2, Sh3gl2, Rps6, Acer2, Gm13286, ENSMUSG00000086074, Cdkn2a, Tusc1,
Dock7, ENSMUSG00000070891, Alg6, Itgb3bp, Gm12793, Mier1, Oma1, Ssbp3, Tmem59, Tceanc2, Coa7, Zfyve9, Cdkn2c, Faf1, Foxd2, Foxd2os, Cmpk1, Gm24045, Stil, ENSMUSG00000028700, ENSMUSG00000028698, ENSMUSG00000082592, Ipp, Ccdc163, Mmachc,
Hectd3, Eif2b3, Btbd19, Rps8, Gm26330, Snord55, ENSMUSG00000096280, Rnf220, Eri3, Atp6v0b, Dph2, Ipo13, Cdc20, Slc2a1, Svbp, P3h1, Foxo6, Zfp69, Smap2, Ppt1, Bmp8a, Mtf1, 1700125G02Rik, Mrps15, Ago3
